# Metabolic Syndrome

Organism: Homo sapiens
Source: Enrichr library GeDiPNet 2023
Set type: genes associated with a disease
Resource: http://gedipnet.bicnirrh.res.in/

Genes (79):
ABCA1, ABCB11, ADIPOQ, ALDH1A2, ALDH2, APOA5, APOB, ASIC2, BUD13, CAMK2B, CBLN2, CCDC63, CCL2, CELA2A, CETP, COLEC12, CRP, EDC4, FADS1, FADS2, FRMD6, FTO, G6PC2, GALNT2, GCK,
GCKR, GPN1, HECTD4, HMGA1, HTR2C, IL18, IL6, INPPL1, INS, LBP, LEP, LINC01679, LINC02702, LIPC, LPL, LRP6, MEF2A, MGLL, MLXIPL, MROH2A, MYL2, NEIL1, NOS3, NR1H3, NR1I2,
NR1I3, PON1, POU6F2, PPARA, PPP4R3B, RETN, ROM1, SHBG, SIK3, SIRT1, SPATA31H1, SPC25, TCF7L2, TFAP2B, TMEM258, TOMM40, TRIB3, UGT1A1, UGT1A10, UGT1A3, UGT1A4, UGT1A5, UGT1A6, UGT1A7, UGT1A8,
UGT1A9, ZNF512, ZNF98, ZPR1
